PMC1064894__F3
Homo sapiens, Harmonizome dataset PFOCR Pathway Figure Associations 2023

Toll-like receptor (TLR) signaling pathways (Pathway Figure Optical Character Recognition, )

Study: PMC1064894
Link: https://pfocr.wikipathways.org/figures/PMC1064894__F3.html
Set type: pathway

Genes (11):
TLR5 TIRAP TLR4 IRF3 TRAF6 TLR7 TLR2 MYD88 TLR1 TLR3 TLR9
